MP_ABSENT_VOMERONASAL_ORGAN
Mus musculus, MSigDB 2026.2.Mm, Mammalian Phenotype Ontology

lacking the tubular, crescent-sensory organ with a luminal epithelium that contains chemosensitive receptor cells with microvilli that are thought to detect pheromones and transmit signals to the remainder of the accessory olfactory system

Exact source: MP:0013595

Members (6):
- Disp1 (dispatched RND transporter family member 1)
- Dlx5 (distal-less homeobox 5)
- Gas1 (growth arrest specific 1)
- Otx2 (orthodenticle homeobox 2)
- Psph (phosphoserine phosphatase)
- Six1 (sine oculis-related homeobox 1)
